Organism: Macaca mulatta
Source: Gene Ontology annotations
Aspect: biological process
Evidence codes: IBA biological aspect of ancestor; IEA electronic annotation

Genes annotated directly (4):
- EDN3 (endothelin 3): involved in, IBA; IEA
- EDNRB (endothelin receptor type B): involved in, IEA
- EDN2 (endothelin 2): involved in, IBA; IEA
- EDN1 (endothelin 1): involved in, IBA; IEA

GO term: vein smooth muscle contraction
A process in which force is generated within smooth muscle tissue, resulting in a change in muscle geometry. This process occurs in the vein. Force generation involves a chemo-mechanical energy conversion step that is carried out by the actin/myosin complex activity, which generates force through ATP hydrolysis. The vein is a vessel carrying blood away from the capillary beds.
Identifier: GO:0014826
Parent terms: is a phasic smooth muscle contraction; is a vascular associated smooth muscle contraction
